Organism: Homo sapiens
Source: Harmonizome dataset TargetScan Predicted Conserved microRNA Targets
Set type: microRNA
Association: target gene-microRNA associations predicted using conserved miRNA seed sequences
Measurement: association by computational motif search

Genes (807):
TOB2, TRIM62, CMTM4, SOCS2, NSD2, CFAP20DC, TOB1, KCTD1, HECA, MEX3A, MDM4, FBXO30, KHDRBS2, TSPAN7, FZD4, PPP4R3B, RBM24, RPTN, SAMD8, KCNJ13, C2orf69, FRAS1, DARS1, CPNE8, FGA,
FAM76B, UBN2, SRF, PTPDC1, RNF130, ZNF503, PIK3C2A, CHD2, FRMD4A, RILPL2, SNX29, GTF2H1, FAM168B, RGS1, TRAPPC10, POU4F2, GPD2, C11orf58, KLHL24, AHDC1, ATP13A3, PTTG1, VEGFA, ZRANB2, COPS7A,
HORMAD1, ASCL1, FAS, PTX3, ZNF711, INO80D, ATP5MC2, IFNW1, CLIC4, RGS7, MLLT10, CLCF1, LRRC32, GPBP1L1, AHRR, ABCC10, ADM, CD47, FNDC3B, CSMD1, C3orf80, PCYOX1, CHUK, TMEM263, SNRNP40,
CDC42, SRSF7, PLPP3, SUSD5, SINHCAF, VHL, CAMTA1, ELOVL2, KDELR2, PBX3, SYT16, ETV1, STXBP5, CCDC85A, RWDD4, RBBP6, ING2, NIPBL, BCLAF3, GMFB, SMARCE1, TLK2, EIF1B, GTF2F2, MACF1,
CHN2, AFF4, CCDC140, VEGFC, ATL2, SASS6, SRSF5, SLC25A12, IRX5, ANO1, C5orf63, PTPRE, TVP23B, TVP23C, PCDH11Y, CANX, ECT2L, AK4, PRRX2, CNR1, SHANK2, EPB41L2, CEP135, CEBPA, CPEB3,
GPR162, EIF2S2, NAB1, CENPS-CORT, SAMD12, SEMA5A, BTG1, ZNF22, KCTD4, VKORC1L1, CEBPB, KANSL1L, MAGI2, DIRAS2, CORT, CBR4, EIF3A, SHOX2, STYX, PTPRS, TAOK1, UBE2E3, LRRC19, ZNF512B, TLE4,
DPYSL5, PCDH19, MRPS14, DOCK9, SYDE2, TADA2B, ZNF33B, RGS7BP, OCLN, MYLK4, RASSF8, GRM3, KDM7A, XYLT1, TXNDC5, TECPR2, CAPRIN2, ZC3H7B, GOPC, TGFBR2, CYFIP2, IMPDH1, PCDH7, CCNE2, CTDSP2,
SENP6, BTAF1, INHBB, TRIM24, IREB2, PATZ1, PRRC2C, ATG12, PTCH1, KDM1B, CASK, HEG1, GOLM2, RNF114, GRIA1, NDFIP1, TCF7L2, NEDD4, HOOK3, GOLIM4, PABPC1L, GRAMD1A, PAXIP1, DMD, CBL,
RAB2A, INO80E, AFG3L2, ACLY, ABCC9, SP8, RABGAP1, ATG14, LMO4, SFSWAP, KLHL3, UBA6, LRCH2, PTPN1, ZCCHC24, SIAH1, NUCKS1, UBAP1, SNX1, NEK7, RTN1, PIK3R1, ADD1, WASF2, AQP11,
ZNF436, SETD1B, NEUROD1, WLS, ARAP2, KCTD21, GCC2, GRM2, RBFOX2, GAS1, SMAD5, FARP1, MID1, RNF44, ANKHD1, PNRC1, ASH1L, FZD5, NPY1R, ZDHHC20, RPRD1A, TP53INP1, FBXO11, DDHD1, TMEM254,
BCL6, HPSE2, KTN1, RYBP, MTDH, RANBP9, EYA4, LCOR, CALM1, SATB2, POLDIP3, CA13, PRDX3, DSG3, SLC17A5, ASXL2, DPF1, GPC6, COL4A1, EIF4G3, GPR85, PACSIN3, SESTD1, PNN, SCAF11,
PRKD1, KIF11, PPARGC1B, GAS7, CCDC93, FGD4, RRP9, MAP2K4, OPTN, RPL17-C18orf32, CALU, LRP1B, C18orf32, GFRA2, PIANP, PNMA8A, TMEM94, NF1, POP1, CEP350, ZNF281, XIAP, RFX4, PTPN14, MAGT1,
DCBLD2, ING3, HOXB3, ZNF423, FNIP1, TCF3, SEMA3A, DTD2, OSBPL9, IFIT2, PDGFA, SBNO1, KCNJ3, SLC33A1, AGFG1, AHCYL2, SOCS7, ADAM10, ETF1, ZNF521, NR3C2, PDLIM5, TCAF1, YAF2, SPECC1L,
JADE2, DDX3X, ADD3, ECE1, TNRC6B, PELI2, FEZF1, ZC3H4, ZNF569, ATAD2, UBIAD1, GALK2, ACSL4, SLC25A5, TMEM64, RGS4, CCNY, JADE1, NTNG1, RAB29, HCN1, NIPSNAP3B, TMEM65, CDK17, OPA1,
AP1S3, HMGCR, ZC3H11A, FGD6, UBAP2L, CAMLG, SNAI2, SOX4, LARP1, BMPR2, LIMK1, HAO1, SLC1A2, HES1, B3GALT2, CREBL2, EPB41L5, CDK19, KIAA1210, CCNYL1, BICD2, TRAPPC8, CNBP, EPB41, HCFC1,
GSG1L, PEG10, CUX1, TET3, SMARCA1, SS18L1, GNAI3, SCAI, SLC6A1, ZFPM2, WDR20, SMC4, SEZ6, KLF3, WIPF1, SIRAL1, ERRFI1, NAA15, MTURN, SYT4, YIPF5, HEPACAM, ADGRA2, ARHGEF26, CSRNP3,
PDGFRA, USP30, TCF4, ANKS1B, MAPK9, UBE2E2, MOB4, HSPE1-MOB4, SPAG7, ANK2, ARHGEF17, BEND2, RAB5B, RNF111, TAFA2, DENND4A, BPTF, ST8SIA2, AMMECR1L, GSPT1, RNF13, MAFB, ADAMTS19, COG3, GAB1,
ATMIN, DYRK1A, CDK14, AKIRIN2, RAP2C, FAM193A, ZNF507, PLXNA2, TRANK1, CHURC1-FNTB, FNTB, SKP1, ADCY5, NFYB, COL5A3, RAB10, EN2, WASF3, PAX6, FERMT2, TBC1D9, EVA1A, ANXA4, PDIK1L, MEIS1,
BCL2L2, INSIG2, NCOA3, LIMS1, CHST2, RTN3, PIKFYVE, SENP5, HSPA13, SLITRK3, MAP4K4, STK38, MYO10, ABCA1, RELCH, HEY2, ZNF236, APC, ADGRL2, KPNA6, UBE4B, CDH2, SOX2, WSB1, ESYT2,
RAB3GAP2, IER5, PTPN11, SNX13, GCOM1, TNPO1, USF3, MBTD1, CAPZA2, MAPK1IP1L, TULP4, IMPACT, EIF4E, POLR2M, PMEPA1, PLCXD3, WBP4, HIPK3, RAI1, FOXO1, TRIM67, ARID4B, ADNP, CECR2, CRKL,
STRN, PHC3, AFAP1L2, NAP1L5, NUMBL, FOXC1, SRSF1, ARID2, SEC63, CREBZF, NSD3, RBM27, GRIP1, ZIC2, STX16, SASH1, TENM3, E2F7, TBC1D12, TANC1, SETD2, NEFM, SETD7, BCAS1, NR2F2,
MARCHF6, ZYG11B, WNK1, STRN3, STK38L, ANO3, SH3GL1, DCN, CCNA2, CACNA1C, PPP2R5E, SSX2IP, EPHA4, MAP4, MEX3B, DCAF5, ARL3, NCOA1, NCBP3, CBFB, CLCC1, ARID5B, MICALL1, PPP1R12A, HPCAL1,
ZNF532, NUP153, MAP3K21, SCARB2, TBX2, DDIT4, SEC22B, JMY, ST3GAL3, PCLAF, MAL2, MTSS2, FIGNL2, SLC14A1, NCOA2, HTR2C, THAP1, SPIRE1, PALM2AKAP2, YWHAQ, ADGRL3, CGGBP1, TIMP2, NDFIP2, RAB13,
GTF2E1, GUCY1A1, SYNJ1, PGAP1, CADM2, CCNJ, CTDSPL2, FEZ2, CHKA, SATB1, CCDC82, PDE4A, ZMYND11, HK1, GRB10, SNAPC1, AP2A1, SERF2, A1CF, UBE2D3, GRIA4, EP300, GPATCH8, MFN1, MMD2,
MARCKS, NR2C2, COX11, H3-3B, SGCE, TMX3, NLN, AGPAT3, SKI, DMWD, ZEB1, PHF20, TLCD5, UBE2W, ZNF217, PTBP1, SLC16A2, AFF3, DLD, AKAP19, TNFRSF25, RBPMS, MARCHF4, SLC15A1, VTA1,
QTMAN, IVD, NDRG1, MED13, ARPP19, TENM1, SRPK2, SHC1, SEPTIN10, UBE2J1, TRPC5OS, CLASP2, DIP2C, ANKRD28, SNRK, TRIB2, IRS1, SUN2, NDEL1, SLC4A4, ZIC1, HDAC9, TRPS1, LRRC8A, EBF1,
PSIP1, FBXL16, FBXO45, MXD4, SLC39A14, FOXF1, CALM2, DPY19L1, CTBP2, CASKIN1, LSAMP, ATXN1L, ZDHHC2, GM2A, YWHAZ, POU2F1, UBL3, SRSF12, ZNF618, DMRTA2, HMBOX1, FAT3, SPRED1, RUSC2, GABPA,
DNAJB9, SLC5A3, IPO5, APBB2, ARSB, ANTXR2, BACE1, ROBO2, CA5B, TP73, FLI1, RDH10, FOXR2, MAPRE1, DNAJC3, SH3KBP1, ZDHHC9, NKAIN2, SEZ6L, CPEB2, TM9SF3, EFNA5, MPRIP, RPS6KB1, MATR3,
RORA, RUNX1T1, PRKAA2, ARHGAP5, PRICKLE2, ZNRF1, ZFAND5, KCMF1, SP3, SUZ12, DICER1, KBTBD6, CELF2, TSHZ2, TWSG1, MOB3B, MRPS25, JUN, REEP1, MIB1, CILK1, RSBN1, NFIB, SCAMP1, MAPK1,
TLN1, PTP4A1, GARRE1, ATXN1, DENND5B, LPIN2, CREBBP, IKZF2, ANKRD13C, ZSCAN25, CREBRF, SPPL3, PCDHA11, PCDHA6, PCDHA12, PCDHAC1, PCDHA10, PCDHA7, PCDHA4, PCDHA1, PCDHA13, SEC62, PCDHA5, PCDHA3, PCDHA2,
PCDHA8, PCDHAC2, PCDHA9, PPP1CB, ADCY1, EMP1, EXOC5, DACH1, USP31, TNFSF15, RIC1, TRPM7, QSER1, METTL8, NFIA, YTHDF3, NTN1, MCTS1, PRTG, TMOD2, PECAM1, ZFTA, SERTAD2, MDFIC, STK17B,
CPD, LIN54, PSMA5, RBM33, BRWD3, RLIM, C11orf87, ANO5, MAF, CFAP418, NFASC, CBX5, ZNF652, HYCC1, SH3PXD2A, GSK3B, EHF, RIMKLB, TMEM229B, MR1, PHLPP2, OTUD3, BCL2, LPP, PAG1,
CNOT6L, GOSR2, AQP4, VAPA, GDAP2, USP46, LARP4B

Set: hsa-miR-655
microRNA 655. microRNAs (miRNAs) are short (20-24 nt) non-coding RNAs that are involved in post-transcriptional regulation of gene expression in multicellular organisms by affecting both the stability and translation of mRNAs. miRNAs are transcribed by RNA polymerase II as part of capped and polyadenylated primary transcripts (pri-miRNAs) that can be either protein-coding or non-coding. The primary transcript is cleaved by the Drosha ribonuclease III enzyme to produce an approximately 70-nt stem-loop precursor miRNA (pre-miRNA), which is further cleaved by the cytoplasmic Dicer ribonuclease to generate the mature miRNA and antisense miRNA star (miRNA*) products. The mature miRNA is incorporated into a RNA-induced silencing complex (RISC), which recognizes target mRNAs through imperfect base pairing with the miRNA and most commonly results in translational inhibition or destabilization of the target mRNA. The RefSeq represents the predicted microRNA stem-loop. [provided by RefSeq, Sep 2009] (NCBI Entrez Gene Database, 724025)
Link: http://www.targetscan.org/cgi-bin/targetscan/vert_70/targetscan.cgi?mirg=hsa-miR-655
